Organism: Homo sapiens
Source: Harmonizome dataset MotifMap Predicted Transcription Factor Targets
Set type: transcription factor
Association: target gene-transcription factor associations predicted using known transcription factor binding site motifs
Measurement: association by computational motif search

Genes (3):
- ESAM (endothelial cell adhesion molecule)
- PMS1 (PMS1 homolog 1, mismatch repair system component)
- PTPRG (protein tyrosine phosphatase receptor type G)

Set: FOXA1
forkhead box A1. This gene encodes a member of the forkhead class of DNA-binding proteins. These hepatocyte nuclear factors are transcriptional activators for liver-specific transcripts such as albumin and transthyretin, and they also interact with chromatin. Similar family members in mice have roles in the regulation of metabolism and in the differentiation of the pancreas and liver. [provided by RefSeq, Jul 2008] (NCBI Entrez Gene Database, 3169)
